Organism: Homo sapiens
Source: Enrichr library Jensen COMPARTMENTS
Set type: proteins located in a subcellular compartment
Resource: http://compartments.jensenlab.org/

Genes (199):
ADD3, AGO3, AHCTF1, AKAP8, ANAPC16, AURKA, AURKB, AURKC, BANF1, BAZ1B, BIRC5, BLM, BOD1, BOD1L2, BRCA1, BRCA2, BRD4, BUB1, BUB1B, BUB3, CBX3, CCNB1, CCNB1IP1, CDCA5, CDK2,
CDX2, CEBPB, CENPA, CENPC, CENPE, CENPF, CENPH, CENPK, CENPM, CENPN, CENPO, CENPS, CENPT, CENPU, CENPV, CENPW, CFDP1, CHAMP1, CHEK1, CHMP1A, CKAP5, CLASP1, CLASP2, CSNK1A1, CTCF,
DCTN3, DCTN5, DCTN6, DMC1, DSN1, DYNC1I1, DYNC1LI1, DYNLT3, EID3, ERCC6L, FANCD2, FBXO28, FKBP6, GPATCH11, HJURP, HMGB1, HMGB2, HORMAD1, HORMAD2, HSPA2, HUS1, HUS1B, INCENP, ITGB3BP, KANSL1,
KASH5, KIF2B, KIF2C, KIFAP3, KMT5B, KMT5C, KNL1, KNSTRN, KNTC1, L3MBTL1, LIG4, LRPPRC, LRWD1, MACROH2A1, MAD1L1, MAD2L1, MEAF6, MIS12, MIS18BP1, MKI67, MLH1, MLH3, MSH4, MSH5, NCAPD2,
NCAPD3, NCAPG, NCAPH, NDC80, NDE1, NDEL1, NEK2, NIFK, NOL6, NSL1, NSMCE1, NSMCE2, NSMCE3, NSMCE4A, NUDCD2, NUF2, NUP107, NUP133, NUP37, NUP43, NUP85, ORC2, P3H4, PES1, PHF2,
PHF6, PINX1, PLK1, PMF1, PMS1, PPP1CC, RAD1, RAD21, RAD21L1, RAD50, RAD51, RAD51C, RAD9A, RAD9B, RANGAP1, RASSF2, RCC1, REC8, RGS12, RNF212, RNF212B, RRS1, RSPH1, SEH1L, SEPTIN2,
SEPTIN6, SEPTIN7, SGO1, SGO2, SKA1, SKA2, SKA3, SMARCA5, SMC1A, SMC1B, SMC2, SMC3, SMC4, SMC5, SMC6, SPAG5, SPC24, SPC25, SPDL1, SPOUT1, SS18L1, STAG3, STRA13, SUN2, SUV39H1,
SYCE1, SYCE1L, SYCE2, SYCE3, SYCP1, SYCP2, SYCP3, SYN1, TEX11, TEX12, TEX14, TOP2A, TOP3B, TOPBP1, TP53BP1, TTN, TUBG1, UBE2I, WAPL, ZNF207, ZNF276, ZW10, ZWILCH, ZWINT

Set: GO:0000793
